Organism: Homo sapiens
Source: miEAA, miRWalk GO mature

microRNAs (13):
hsa-miR-1-3p, hsa-miR-17-5p, hsa-miR-613, hsa-miR-145-5p, hsa-miR-374b-5p, hsa-miR-296-3p, hsa-miR-22-3p, hsa-miR-106a-5p, hsa-miR-155-5p, hsa-miR-335-5p, hsa-miR-186-5p, hsa-miR-21-5p, hsa-miR-340-5p

microRNA set: GO0034145 positive regulation of toll like receptor 4 signaling pathway
